# myopathy

Organism: Rattus norvegicus
Source: Alliance of Genome Resources disease annotations
Further genes annotated only to more specific terms: 430
Evidence codes: IEA electronic annotation; IEP expression pattern

A muscular disease in which the muscle fibers do not function resulting in muscular weakness.

Associated genes (54):
- Acta1 (actin, alpha 1, skeletal muscle): implicated via orthology, IEA based on Act88F (Dme)
- Actb (actin, beta): implicated via orthology, IEA based on Act88F (Dme)
- Actg1 (actin, gamma 1): implicated via orthology, IEA based on Act88F (Dme)
- Actg1l1 (actin, gamma 1 like 1): implicated via orthology, IEA based on Act88F (Dme)
- Ampd1 (adenosine monophosphate deaminase 1): implicated via orthology, IEA based on AMPD1 (Hsa)
- Asdurf (ASNSD1 upstream open reading frame): implicated via orthology, IEA based on Asnsd1 (Mmu)
- Asnsd1 (asparagine synthetase domain containing 1): implicated via orthology, IEA based on Asnsd1 (Mmu)
- Atp2a1 (ATPase sarcoplasmic/endoplasmic reticulum Ca2+ transporting 1): marker, IEP PMID:14506614
- Clcn1 (chloride voltage-gated channel 1): implicated via orthology, IEA based on ClC-a (Dme)
- Clcn2 (chloride voltage-gated channel 2): implicated via orthology, IEA based on ClC-a (Dme)
- Clcnka (chloride voltage-gated channel Ka): implicated via orthology, IEA based on ClC-a (Dme)
- Clcnkb (chloride voltage-gated channel Kb): implicated via orthology, IEA based on ClC-a (Dme)
- Col15a1 (collagen type XV alpha 1 chain): implicated via orthology, IEA based on Mp (Dme)
- Col18a1 (collagen type XVIII alpha 1 chain): implicated via orthology, IEA based on Mp (Dme)
- Col4a1 (collagen type IV alpha 1 chain): implicated via orthology, IEA based on Col4a1 (Dme)
- Col4a2 (collagen type IV alpha 2 chain): implicated via orthology, IEA based on Col4a1 (Dme)
- Dnm2 (dynamin 2): implicated via orthology, IEA based on Dnm2 (Mmu)
- Fhl1 (four and a half LIM domains 1): implicated via orthology, IEA based on fhl1a (Dre)
- Fhl4 (four and a half LIM domains 4): implicated via orthology, IEA based on fhl1a (Dre)
- Flna (filamin A): implicated via orthology, IEA based on cher (Dme)
- Flnb (filamin B): implicated via orthology, IEA based on cher (Dme)
- Flnc (filamin C): implicated via orthology, IEA based on cher (Dme)
- Golga2 (golgin A2): implicated via orthology, IEA based on GOLGA2 (Hsa)
- Hmgcr (3-hydroxy-3-methylglutaryl-CoA reductase): implicated via orthology, IEA based on Hmgcr (Dme)
- Ldb3 (LIM domain binding 3): implicated via orthology, IEA based on alp-1 (Cel)
- Lmna (lamin A/C): implicated via orthology, IEA based on Lam (Dme), LamC (Dme)
- Lmnb1 (lamin B1): implicated via orthology, IEA based on Lam (Dme), LamC (Dme)
- Lmnb2 (lamin B2): implicated via orthology, IEA based on Lam (Dme), LamC (Dme)
- LOC102552318 (actin-like): implicated via orthology, IEA based on Act88F (Dme)
- Lpl (lipoprotein lipase): implicated via orthology, IEA based on LPL (Hsa)
- Mb (myoglobin): implicated via orthology, IEA based on MB (Hsa)
- Megf10 (multiple EGF-like domains 10): implicated via orthology, IEA based on drpr (Dme), megf10 (Dre)
- Megf11 (multiple EGF-like-domains 11): implicated via orthology, IEA based on drpr (Dme)
- Mtm1 (myotubularin 1): implicated via orthology, IEA based on mtm (Dme)
- Mtmr1 (myotubularin related protein 1): implicated via orthology, IEA based on mtm (Dme)
- Mtmr2 (myotubularin related protein 2): implicated via orthology, IEA based on mtm (Dme)
- Mybpc2 (myosin binding protein C2): implicated via orthology, IEA based on mybpc2b (Dre)
- Mybpc3 (myosin binding protein C3): implicated via orthology, IEA based on MYBPC3 (Hsa)
- Myh13 (myosin heavy chain 13): implicated via orthology, IEA based on Mhc (Dme)
- Myh15 (myosin, heavy chain 15): implicated via orthology, IEA based on Mhc (Dme)
- Myh3 (myosin heavy chain 3): implicated via orthology, IEA based on Mhc (Dme)
- Myh4 (myosin heavy chain 4): implicated via orthology, IEA based on Mhc (Dme)
- Myh6 (myosin heavy chain 6): implicated via orthology, IEA based on Mhc (Dme)
- Myh7 (myosin heavy chain 7): implicated via orthology, IEA based on Mhc (Dme)
- Myh7b (myosin heavy chain 7B): implicated via orthology, IEA based on Mhc (Dme)
- Npl (N-acetylneuraminate pyruvate lyase): implicated via orthology, IEA based on npl (Dre)
- Obscn (obscurin, cytoskeletal calmodulin and titin-interacting RhoGEF): implicated via orthology, IEA based on sls (Dme)
- Pdlim5 (PDZ and LIM domain 5): implicated via orthology, IEA based on alp-1 (Cel)
- Pdlim7 (PDZ and LIM domain 7): implicated via orthology, IEA based on alp-1 (Cel)
- Pear1 (platelet endothelial aggregation receptor 1): implicated via orthology, IEA based on drpr (Dme)
- Pnpla2 (patatin like domain 2, triacylglycerol lipase): implicated via orthology, IEA based on PNPLA2 (Hsa)
- Psmc5 (proteasome 26S subunit, ATPase 5): implicated via orthology, IEA based on RPT6 (Sce)
- Tardbp (TAR DNA binding protein): implicated via orthology, IEA based on TARDBP (Hsa)
- Tpm2 (tropomyosin 2): implicated via orthology, IEA based on TPM2 (Hsa)

Identifier: DOID:423
Synonyms: Myopathic Condition; Myopathic Conditions; Myopathies
Parent terms: is a muscle tissue disease
Child terms with annotated genes: X-linked myopathy with excessive autophagy (1); myoglobinuria (5); myofibrillar myopathy (20); King Denborough syndrome (1); congenital myopathy (101); myopathy with extrapyramidal signs (1); neurogenic scapuloperoneal syndrome Kaeser type (1); myofascial pain syndrome (3); myositis (93); mitochondrial myopathy (61); muscular atrophy (57); polymyalgia rheumatica (6); Tubular Aggregate Myopathies (2); Reducing Body Myopathies (1); Myopathy with myalgia, increased serum creatine kinase, and with or without episodic rhabdomyolysis (2); myopathy of extraocular muscle (2); muscular dystrophy (206)
